Organism: Homo sapiens
Source: miEAA, miRPathDB GO Biological process mature

microRNAs (6):
- hsa-miR-128-3p
- hsa-miR-200b-3p
- hsa-miR-200c-3p
- hsa-miR-27a-3p
- hsa-miR-487a-3p
- hsa-miR-99b-3p

microRNA set: positive regulation of actin filament polymerization
